Gene set: Recurrent aphthous ulcer
Species: Homo sapiens
Database: Enrichr library DisGeNET
Set type: genes associated with a disease
Resource: https://www.disgenet.org

Genes (29):
C4A, CCR1, ERAP1, FAS, HLA-B, HSPA14, HSPD1, IL10, IL12A, IL12A-AS1, IL17F, IL17RC, IL1B, IL23R, IL6, ITK, KLRC4, MEFV, MVK, NCF4, NLRP12, NLRP3, ORAI1, PRKDC, STAT4,
TLR4, TNF, UBAC2, VPS13B
